Organism: Homo sapiens
Source: Probes & Drugs

Targets (6):
- BCHE (butyrylcholinesterase): biochemical pActivity 5.77
- PNLIP (pancreatic lipase): biochemical pActivity 4.73
- PTGS1 (prostaglandin-endoperoxide synthase 1): biochemical pActivity 4.21
- BACE1 (beta-secretase 1): biochemical pActivity 5.66; cellular pActivity 5.47
- ACHE (acetylcholinesterase (Yt blood group)): biochemical pActivity 5.51
- PDE4D (phosphodiesterase 4D): biochemical pActivity 6.51

Compound: KUWANON C
